Relations of Homo sapiens MAPK13 in curated interaction databases, through Pathway Commons

MAPK13 interacts with AHCY (IntAct) [PMID 19135240]; AKIP1 (IntAct/BioGRID) [PMID 18230642, 18624398]; ALDOA (IntAct) [PMID 19135240]; ANKLE2 (IntAct/BioGRID) [PMID 18230642, 18624398]; APP (BioGRID) [PMID 21832049]; ARF3 (IntAct) [PMID 19135240]; ATF2 (IntAct/BioGRID/HPRD) [PMID 9207191, 12244047, 19135240]; ATP5F1A (IntAct) [PMID 19135240]; ATP5ME (BioGRID) [PMID 36736316]; BTRC (BioGRID) [PMID 34703820]; CACYBP (IntAct) [PMID 19135240]; CANX (IntAct) [PMID 19135240]; CBR1 (IntAct) [PMID 19135240]; CCT2 (IntAct) [PMID 19135240]; CCT3 (IntAct/BioGRID) [PMID 19135240, 32707033]; CCT4 (IntAct/BioGRID) [PMID 19135240, 32707033]; CCT5 (IntAct) [PMID 19135240]; CCT6A (IntAct) [PMID 19135240]; CCT8 (IntAct) [PMID 19135240]; CDC37 (IntAct/BioGRID) [PMID 32707033]; CKB (IntAct) [PMID 19135240]; CLTC (IntAct) [PMID 19135240]; COL17A1 (IntAct/BioGRID) [PMID 32707033]; DDB1 (IntAct) [PMID 31585087]; DDX1 (IntAct) [PMID 19135240].
MAPK13 interacts with DDX3X (IntAct) [PMID 19135240]; DHX9 (IntAct) [PMID 19135240]; DRG2 (BioGRID) [PMID 33961781]; EEF1A1 (IntAct) [PMID 19135240]; EEF1B2 (IntAct) [PMID 19135240]; EEF1D (IntAct) [PMID 19135240]; EEF2 (IntAct) [PMID 19135240]; EEF2K (HPRD) [PMID 11500363]; EIF4A1 (IntAct) [PMID 19135240]; EIF5B (IntAct) [PMID 19135240]; ENO1 (IntAct) [PMID 19135240]; EPRS1 (IntAct) [PMID 19135240]; FASN (IntAct) [PMID 19135240]; FGF12 (BioGRID) [PMID 12244047]; FGF13 (HPRD) [PMID 12244047]; FKBP5 (IntAct/BioGRID) [PMID 32707033]; FPR1 (IntAct) [PMID 22447027]; FUS (IntAct) [PMID 19135240]; G3BP1 (IntAct) [PMID 19135240]; GANAB (IntAct) [PMID 19135240]; GAPDH (IntAct) [PMID 19135240]; GDI2 (IntAct) [PMID 19135240]; GFM1 (IntAct) [PMID 19135240]; GPX4 (IntAct/BioGRID) [PMID 21988832]; H1-2 (IntAct) [PMID 19135240].
MAPK13 interacts with H1-4 (IntAct) [PMID 19135240]; HNRNPA1 (IntAct) [PMID 19135240]; HNRNPK (IntAct) [PMID 19135240]; HSP90AA1 (IntAct/BioGRID) [PMID 32707033]; HSP90AB1 (IntAct/BioGRID) [PMID 32707033]; HSP90B1 (IntAct) [PMID 19135240]; HSPA5 (IntAct) [PMID 19135240]; HTRA2 (BioGRID) [PMID 17906618]; IGF2BP2 (IntAct) [PMID 19135240]; ILF3 (IntAct) [PMID 19135240]; IQGAP1 (IntAct) [PMID 19135240]; KCNJ15 (IntAct) [PMID 31585087]; KRAS (BioGRID) [PMID 30639242]; LDHA (IntAct) [PMID 19135240]; LDHB (IntAct) [PMID 19135240]; MAP2K6 (HPRD) [PMID 9218798]; MAP3K4 (IntAct/BioGRID/HPRD) [PMID 9841871, 25241761]; MAPK12 (IntAct/BioGRID) [PMID 26186194, 28514442, 32707033, 33961781]; MAPK8IP2 (BioGRID/HPRD) [PMID 11378392, 12244047]; MAPKAPK3 (IntAct/BioGRID/HPRD) [PMID 9207191, 25241761]; MAPKAPK5 (HPRD) [PMID 9628874]; MAPT (BioGRID) [PMID 9199504, 15632108]; MARCKS (IntAct) [PMID 19135240]; MARK2 (IntAct) [PMID 31585087]; MBP (BioGRID/HPRD) [PMID 9207191, 17906618].
MAPK13 interacts with MDH2 (IntAct) [PMID 19135240]; NAP1L4 (IntAct) [PMID 19135240]; NASP (IntAct) [PMID 19135240]; NCL (IntAct) [PMID 19135240]; NONO (IntAct) [PMID 19135240]; NUDC (IntAct) [PMID 19135240]; PABPC1 (IntAct) [PMID 19135240]; PAICS (IntAct) [PMID 19135240]; PARP1 (IntAct) [PMID 19135240]; PDIA3 (IntAct) [PMID 19135240]; PDIA6 (IntAct) [PMID 19135240]; PDXK (BioGRID) [PMID 36736316]; PFN1 (IntAct) [PMID 19135240]; PGAM1 (IntAct) [PMID 19135240]; PGK1 (IntAct) [PMID 19135240]; PHGDH (IntAct) [PMID 19135240]; PKM (IntAct) [PMID 19135240, 24606918]; PLS3 (IntAct) [PMID 19135240]; POTEF (IntAct/BioGRID) [PMID 26186194, 28514442, 33961781]; PPA1 (IntAct) [PMID 19135240]; PRDX6 (IntAct) [PMID 19135240]; PRKD1 (IntAct) [PMID 19135240]; RAN (IntAct) [PMID 19135240]; RPLP2 (IntAct) [PMID 19135240]; RPS14 (IntAct) [PMID 19135240].
MAPK13 interacts with RPS3 (IntAct) [PMID 19135240]; RPS6KA1 (IntAct/BioGRID) [PMID 32707033]; RPS6KA2 (IntAct/BioGRID) [PMID 32707033]; SERBP1 (IntAct) [PMID 19135240]; SFPQ (IntAct) [PMID 19135240]; SMAD4 (BIND/IntAct/BioGRID/HPRD) [PMID 15231748]; SQSTM1 (BioGRID) [PMID 26279575]; STAT3 (IntAct) [PMID 32852592]; STIP1 (IntAct) [PMID 19135240]; STX17 (BioGRID) [PMID 33961781]; TAF15 (IntAct) [PMID 19135240]; TAGLN2 (IntAct) [PMID 19135240]; TFG (IntAct) [PMID 19135240]; TMPO (IntAct) [PMID 19135240]; UBA1 (IntAct) [PMID 19135240]; VCP (BioGRID) [PMID 23383273]; XRCC6 (IntAct) [PMID 19135240]; YBX1 (IntAct) [PMID 19135240]; YWHAB (IntAct) [PMID 19135240]; YWHAZ (IntAct) [PMID 19135240].